# GUANETHIDINE

Organism: Homo sapiens
Source: DSigDB
Evidence: text mining of abstracts

Genes named with it (3):
- AGT (angiotensinogen): PMID 23846262, 21729992, 21952436, 22853187, 22071631
- ANG (angiogenin): PMID 23846262, 21729992, 21952436, 22853187, 22071631
- CALCA (calcitonin related polypeptide alpha): PMID 22510969, 23992146, 21272571, 20887357, 22785022, 21683385
